PMC11210914__F1
Homo sapiens, Harmonizome dataset PFOCR Pathway Figure Associations 2024

Ferroptosis (Pathway Figure Optical Character Recognition, )

Study: PMC11210914
Link: https://pfocr.wikipathways.org/figures/PMC11210914__F1.html
Set type: pathway
Association: protein-pathway associations extracted from figures in published literature
Measurement: association by literature curation

Genes (10):
- ACSL4 (acyl-CoA synthetase long chain family member 4)
- AIFM2 (AIF family member 2, ferroptosis suppressor)
- DHODH (dihydroorotate dehydrogenase (quinone))
- GCH1 (GTP cyclohydrolase 1)
- GPX4 (glutathione peroxidase 4)
- MGST1 (microsomal glutathione S-transferase 1)
- NFE2L2 (NFE2 like bZIP transcription factor 2)
- POR (cytochrome p450 oxidoreductase)
- SLC7A11 (solute carrier family 7 member 11)
- TFRC (transferrin receptor)
